Compound: PD217813
Species: Homo sapiens
Database: Probes & Drugs

Targets (4):
- MEN1 (menin 1): biochemical pActivity 4.6
- RORC (RAR related orphan receptor C): biochemical pActivity 6.08
- FBXO3 (F-box protein 3): biochemical pActivity 4.75
- KMT2A (lysine methyltransferase 2A): biochemical pActivity 4.6
